Organism: Homo sapiens
Source: Harmonizome dataset COMPARTMENTS Curated Protein Localization Evidence Scores 2025
Set type: cellular component
Association: protein-cellular component associations by integrating evidence from manual literature curation
Measurement: association by literature curation

Genes (16):
SF3A1, DDX42, U2AF2, LUC7L, PRPF40B, SF3A2, SNRPG, SNRPB, SNRPN, PRPF39, LSM7, LUC7L2, LUC7L3, PRPF40A, SNRNP70, SF3B1

Set: Prespliceosome
A spliceosomal complex that is formed by association of the 5' splice site and the branch point sequence with specific snRNPs. The prespliceosome includes many proteins in addition to those found in the bound snRNPs. Commitment to a given pair of 5' and 3' splice sites occurs at the time of prespliceosome formation. Prespliceosome complexes are not active for splicing, but are instead an early step in the assembly of a spliceosomal complex. (Gene Ontology, GO_0071010)
Link: http://amigo.geneontology.org/amigo/term/GO:0071010
